Organism: Homo sapiens
Source: Harmonizome dataset CCLE Cell Line Gene Expression Profiles
Set type: cell line
Association: gene-cell line associations by differential expression of gene across cell lines
Measurement: gene expression by microarray

High expression (409):
ZNF408, CREB3L1, RIOK3, ESCO1, CRY2, ARHGAP1, ATG13, AMBRA1, PEX16, SLC35C1, HARBI1, PIGR, DNAI7, SEMG1, GATC, RNF39, LCOR, GCN1, ABHD16A, ETFRF1, SLC44A4, KBTBD4, VRK3, BCAT1, KRAS,
UBE2M, ZNF880, ABHD3, EHF, COQ5, MIB1, ZBTB45, PPP1R11, SULT1C2, BTNL3, TRIM31, COMMD9, LIN7C, RBBP8, EIF5A2, METTL15, C6orf136, POLR1C, CASP7, POP5, EIF3M, VPS52, ZNF137P, IMMP1L, AGR3,
LPIN2, C6orf89, TPRXL, C1GALT1, RNF10, TRIAP1, CHMP2A, SS18, MTCH1, SNRPD1, AP5S1, SWI5, AKAP14, FCGBP, IDE, ELP4, CENPS, CDC42EP5, UNC119B, DGAT1, SNRPC, ERN2, RAB35, BDH1, ZNF587B,
LOC388942, CCHCR1, BTNL8, LRRC31, PDHX, MYNN, PPIL1, H1-1, CSNK2B, COPB2, NAT10, PKDCC, CACUL1, MGAT4B, MRPS18A, TFF2, RABL3, LOC100506016, ZNF610, AKR1C4, CNDP1, RSPH1, IQCE, RING1, CD2AP,
GPR22, ENOSF1, MUC5AC, CTSE, TRIM44, TMC5, DNAJC24, SGPP2, GK5, ADRA2A, PHC3, NELFE, CAPRIN1, MAP3K13, DQX1, LRRC66, GALE, CLDN18, TRIM28, TM9SF3, ANXA11, OARD1, UBR2, DGKZ, CYSTM1,
GCC2, CCDC34, PGC, SFXN2, COQ4, ZBTB9, MRPL14, LGR4, PRKAB1, ZFPL1, ADH1C, AGR2, MUC6, MRPS18B, ZNF480, PRKCI, PSORS1C1, KCTD1, SPAG1, PABPC3, FAM3D, HOXA13, SEMG2, SLC45A4, TAS2R16,
MUC17, CDH23, BRPF3, PTPRH, CILK1, DHX16, ARFGAP2, SACK1E, KCNK5, AADAC, DDAH2, NOL6, KANSL1L, FAM149B1, REG4, CARMIL1, PRR5L, TRAF6, RMC1, TSPAN13, FKBPL, ZMYND12, BAG6, CFAP43, CHST4,
MUCL3, GSTA1, ILRUN, MTCH2, ZNF551, ZG16B, AFG1L, SRSF9, RRP36, GFUS, QSER1, CABLES1, RRBP1, CLDN23, PLAAT5, KPNA4, LGALS4, AKT1S1, TMEM39A, SLC39A14, TM4SF20, CES2, UST, FMOD, FOXF2,
PRSS3, ACAD9, GOLGB1, KIR2DL3, LOC93432, LOC100287896, STX19, LIAT1, MICALL2, DECR2, MLEC, FUT2, GATA6, C10orf95, CASC2, TSPAN8, FOXQ1, WASL, DXO, ZNF473, TAX1BP1, EIF2A, IQCK, PIK3CB, RXRB,
MCMDC2, POU2AF2, EIF4EBP2, FBXO3, PIH1D2, ANKRD22, GIPC2, YIPF3, PLEKHG6, LOC100506497, SMCHD1, GPR50, RAB40B, UGT1A8, PSORS1C3, SEC23IP, NDUFS3, SDHD, STAG1, TAF4B, KCNE3, VSIG2, THOC1, RGL2, CDC5L,
CSTF3, SLC23A3, SLC35A3, TPRG1L, PCDH11X, ZNF256, HSP90AB1, IFT20, GCAT, GSTA3, DCAF13, PRRG2, CAPN5, FFAR4, SLC39A7, SNX13, NLRP2, SLC28A3, BCL2L14, MRPS10, MDK, CCDC186, MRM2, PTPMT1, SLC13A3,
LIPH, CGREF1, ST7-OT4, COLGALT2, CLIC1, SEMA4G, NEK11, ATR, BRMS1, LY6G6C, BTNL9, MROH1, SH3GL2, MAD2L1BP, LRRC73, CSKMT, FUT6, ADH1A, ZNF134, FGF20, FOXJ1, NOXO1, PPP2R5D, COPG1, REG1A,
TFF1, ZNF814, ADGRG7, TRIM7, OGDH, FANCE, DMBT1, ARL14, NOSIP, PPA1, EDEM3, LMLN, COX15, LOC100507537, GMDS, TCEA3, CA3, LSM2, PLA2G7, TOMM6, LY6G5B, FRK, IMPDH1, ZNF418, DCLRE1A,
NDC80, PLEKHA1, ACAA1, ABCG5, POLR2K, SLC68A1, TCF7L2, SLC37A1, CRCP, CSTPP1, MEA1, MRPS35, WDR46, ADRB1, CCDC9, CFAP65, RALGAPA2, SRPRB, ZNF415, TRUB2, BICRAL, PALS2, FZD5, TRIM39, BLZF1,
MIOS, TJAP1, ZFAND2A, NR0B2, WDR5B, LINC00486, PEX6, MUC1, TMEM45B, NMD3, CLCN2, SPTSSB, RARS2, NFKBIL1, TEAD3, B3GALT5, COLCA1, FUT9, ATP9B, C6orf47, TRIM26, BAG1, TTC31, POF1B, SUN1,
BYSL, GFM1, LY6G5C, BZW2, LOC100505811, RIOK1, TRIM15, C1orf174, ZNF274, KBTBD12, CDX1, GOLGA2, KRTAP4-6, NFYA, PKP2, PRXL2B, NFX1, POLR1H, GMNN, PPP1R14D, SLC6A20, ANXA10, AXDND1, ZNF600, KRTAP4-3,
ANKRD40CL, ELOB, MTRES1, MEP1A, STYXL1, PKP4, TAF11, MUC5B, ACP3

Low expression (245):
LIN7B, RAPGEF1, ZNRF3, LILRP2, MTMR6, DCAF5, TPGS2, CTR9, RCBTB1, PEPD, RWDD3, SETMAR, PPIP5K2, APC, ZCCHC10, ARSK, CCNI, FER, UBE2B, ABCD4, ANKRD50, PRKAR1A, LOC90784, PANX3, ABL2,
PPP2CA, MINDY3, SNX2, UCK1, CEP120, TMEM65, CETN3, TXNDC15, NAP1L4, MOB2, STARD3NL, SAAL1, KIFAP3, C11orf58, SIRT3, LYSMD3, ZNF655, C5orf15, SSTR1, USP47, C5orf24, CLDND1, PJA2, TP53TG1, ZNF558,
HNRNPA0, PHAX, SH2B3, MAGI1-IT1, FAM120C, ZNF677, CASD1, CROCCP3, MYBL1, CROT, LRRC4, DCK, CHRNA10, RASA1, ATG12, WDR36, DBH, RRP8, CFAP52, CCDC22, ILK, CCNH, MACROH2A1, TMEM33, DHRS7,
ZNF641, ZNF24, COMMD8, RFC1, TRIM68, WDR7, SLC39A6, TGFBR1, LOC728613, TBCEL, SENP7, WWC2-AS2, AP2A2, SMAD9, OCIAD1, TMEM161B, AKIP1, AFF4, TMEFF2, HYCC1, DEAF1, CARD8, WEE1, ASAP1, CDIN1,
C18orf54, RGS9BP, SETDB2, PSMA1, PLRG1, CARS1, C10orf71, SERGEF, SMAD5, GLB1L3, FNIP1, ZBED5, KATNAL1, TRDMT1, MYO5A, YTHDC2, CNTN6, TAB3, CAMLG, PDK3, ISCA2, ANKRD17, CAB39L, SNF8, ZMAT3,
SLC24A4, SLC4A7, ARB2A, POLI, RIC8A, ZNF430, APOA2, FKRP, EMC9, COX7C, CCNG2, SDAD1, CAMK4, XTBD1, RELN, DDHD1, SEC61B, COPS4, CHD1, LANCL1, SOS2, ABCC8, AK5, RUFY3, SMAD7,
AGO4, COX18, MYL3, ZNF821, ALCAM, DKFZp434L192, GUF1, HINT1, SHANK1, SLC39A3, TCEAL8, BTBD10, GPC2, KRABD4, CYP11A1, USP6, SLC35G3, LOC100505727, RNF141, PCDHB4, FAM174A, METTL14, TOMM40L, PLCXD2, RANBP6,
SRP19, SLC25A35, PIP4P2, CGGBP1, FSTL4, DSTYK, MEX3C, LDAH, TSSK1B, MOB1B, TAF10, DUSP10, BPNT2, GAS8-AS1, EPG5, SLC25A12, CFL2, ADRA1D, RAPGEF6, FRYL, RYBP, FZD1, ICMT-DT, WDR19, HEATR6,
FBXO7, ISLR2, RAP2A, ATP2B4, DZIP3, RIC1, STRADA, LOC644656, CLTCL1, ZFYVE1, GRIN2C, VENTX, ZDHHC13, USP22, IPO7, DNASE1L2, GPR15, SAMTOR, TMEM102, AMOT, TSG101, GDAP1, RIC8B, GRIPAP1, PAM,
ZKSCAN2, UBE2E2, SEMA4F, HRAS, CSNK2A2, CYLD, PAQR3, TSPYL2, TPGS1, TCEAL1, CLEC4A, ALOX5AP, ELP2, CIITA, CHADL, SUB1, UTRN, CERS5, CCDC71L, SCN2B

Gene list: HUG1N
A immortal human stomach-derived cell line cell that has the characteristics: Stomach cancer, but producing Nagao-type alkaline phosphatase. See HuG1-PI. (Cell Line Ontology, CLO_0050788)
